molybdopterin molybdotransferase activity
Escherichia coli K-12, Gene Ontology annotations

Catalysis of the reaction adenylyl-molybdopterin + molybdate = molybdenum cofactor + AMP.

Identifier: GO:0061599
Parent terms: is a transferase activity
Aspect: molecular function
Evidence codes: IBA biological aspect of ancestor; IDA direct assay; IEA electronic annotation

Genes annotated directly (1):
- moeA (molybdopterin molybdotransferase): enables, IDA PMID:15632135; IEA; IBA
